microRNA set: PCNP
Species: Homo sapiens
Database: miEAA, miRTarBase mature

microRNAs (84):
- hsa-miR-3689c
- hsa-miR-3122
- hsa-miR-3689b-3p
- hsa-miR-4257
- hsa-miR-30c-2-3p
- hsa-miR-6878-5p
- hsa-miR-4537
- hsa-miR-3187-5p
- hsa-miR-6860
- hsa-miR-4649-3p
- hsa-miR-1322
- hsa-miR-6499-3p
- hsa-miR-6756-5p
- hsa-miR-6840-3p
- hsa-miR-1227-3p
- hsa-miR-7703
- hsa-miR-3689a-3p
- hsa-miR-873-3p
- hsa-miR-6788-5p
- hsa-miR-3197
- hsa-miR-18a-5p
- hsa-miR-6516-5p
- hsa-miR-5189-5p
- hsa-miR-450a-1-3p
- hsa-miR-653-5p
- hsa-miR-4742-3p
- hsa-miR-1272
- hsa-miR-6779-5p
- hsa-miR-6086
- hsa-miR-887-5p
- hsa-miR-612
- hsa-miR-7856-5p
- hsa-miR-508-5p
- hsa-miR-6731-5p
- hsa-miR-30b-3p
- hsa-miR-6849-3p
- hsa-miR-510-3p
- hsa-miR-1285-3p
- hsa-miR-3138
- hsa-miR-1273h-5p
- hsa-miR-296-5p
- hsa-miR-383-3p
- hsa-miR-6513-5p
- hsa-miR-7977
- hsa-miR-3913-5p
- hsa-miR-494-3p
- hsa-miR-6765-5p
- hsa-miR-5092
- hsa-miR-6857-3p
- hsa-miR-548c-3p
- hsa-miR-549a-3p
- hsa-miR-3658
- hsa-miR-4483
- hsa-miR-24-3p
- hsa-let-7d-5p
- hsa-miR-7851-3p
- hsa-miR-610
- hsa-miR-6724-5p
- hsa-miR-186-5p
- hsa-miR-30c-1-3p
- hsa-miR-4433a-3p
- hsa-miR-6512-3p
- hsa-miR-8071
- hsa-miR-6720-5p
- hsa-miR-766-3p
- hsa-miR-6745
- hsa-miR-377-5p
- hsa-miR-3713
- hsa-miR-6780a-5p
- hsa-miR-1293
- hsa-miR-4252
- hsa-miR-4793-3p
- hsa-miR-6774-5p
- hsa-miR-635
- hsa-miR-6766-5p
- hsa-miR-455-3p
- hsa-miR-6773-5p
- hsa-miR-4284
- hsa-miR-939-3p
- hsa-miR-8085
- hsa-miR-4499
- hsa-miR-363-5p
- hsa-miR-661
- hsa-miR-4717-3p
